Organism: Mus musculus
Source: singleCellBase
Tissue: Sinus node

Markers, PMID 31253831 (1):
- Myh6 Ctnna3 Ryr2 Rbm20 Dmd Ttn Tbx5

Cell type: Myocytes, Sinus node
Subtypes: Sinus node myocytes
Papers: Quantitative proteomics and single-nucleus transcriptomics of the sinus node elucidates the foundation of cardiac pacemaking
